# TG(24:0/22:5(4Z,7Z,10Z,13Z,16Z)/22:1(13Z))

Organism: Homo sapiens
Source: Harmonizome dataset HMDB Metabolites of Enzymes
Set type: metabolite
Association: protein-metabolite associations by manual literature curation
Measurement: association by literature curation

Genes (34):
- PNLIPRP2 (pancreatic lipase related protein 2 (gene/pseudogene))
- MOGAT3 (monoacylglycerol O-acyltransferase 3)
- CETP (cholesteryl ester transfer protein)
- CPT2 (carnitine palmitoyltransferase 2)
- APOA4 (apolipoprotein A4)
- LIPE (lipase E, hormone sensitive type)
- PLB1 (phospholipase B1)
- PNLIPRP1 (pancreatic lipase related protein 1)
- PNPLA4 (patatin like domain 4, phospholipase and triacylglycerol lipase)
- P4HB (prolyl 4-hydroxylase subunit beta)
- CD36 (CD36 molecule (CD36 blood group))
- LIPC (lipase C, hepatic type)
- APOC3 (apolipoprotein C3)
- CES1 (carboxylesterase 1)
- LIPF (lipase F, gastric type)
- LIPG (lipase G, endothelial type)
- APOE (apolipoprotein E)
- MOGAT2 (monoacylglycerol O-acyltransferase 2)
- MTTP (microsomal triglyceride transfer protein)
- APOA5 (apolipoprotein A5)
- CPT1A (carnitine palmitoyltransferase 1A)
- PNLIP (pancreatic lipase)
- CPT1B (carnitine palmitoyltransferase 1B)
- DGAT1 (diacylglycerol O-acyltransferase 1)
- MOGAT1 (monoacylglycerol O-acyltransferase 1)
- LPL (lipoprotein lipase)
- CEL (carboxyl ester lipase)
- APOB (apolipoprotein B)
- APOA1 (apolipoprotein A1)
- LIPA (lipase A, lysosomal acid type)
- MGLL (monoglyceride lipase)
- SLC27A1 (solute carrier family 27 member 1)
- PNPLA3 (patatin like domain 3, 1-acylglycerol-3-phosphate O-acyltransferase)
- DGAT2 (diacylglycerol O-acyltransferase 2)

Link: http://www.hmdb.ca/metabolites/HMDB47540
